Organism: Homo sapiens
Source: ChEA3 tissue library, lung
Content: genes co-expressed with the factor in samples of this tissue

Co-expressed genes (300):
RNF151 RP11-782E2.2 RP11-292K15.2 RP11-154D9.1 AGPAT5P1 REXO1L9P PRELID1P2 SAPCD2P1 CDY19P KATNBL1P4 AZGP1P2 COX6CP7 AC010967.1 YWHAQP9 RP11-1396O13.22 CYCSP26 TBL1YP1 RP11-572H4.1 AC023347.2 CYP2A7P1 E2F4P1 RP13-766D20.1 CRYGFP RP11-153F5.3 KPLCE
LCE3E XXBAC-BPG299F13.16 OR6C7P H4C12 RP11-358N4.3 ATP6V0C SPRR2G MPC1L AC018865.5 LORICRIN AC013467.1 ZACNP1 RP11-14N4.1 RP11-841C19.4 DUX4L10 DUX4L15 RP11-98L5.5 LCE1C BCL9L TRBV12-2 RPS11P1 TSPY6P MTCO2P25 RP11-184C23.1 SLC25A1P3
RP11-219H23.2 FMO8P CICP7 OR51H1 NMD3P2 ZNF213 ADRM1 MRPS36P4 AC005722.4 RPSAP37 RP1-197O17.3 DBX1 NCSTNP1 IRF2BPL RP11-98L5.4 RP11-248B24.5 PRKACG UBALD1 PTX4 LCE3D SYCN POU5F1P2 KRT8 YWHAEP2 NDUFS6P1
CTD-2533K21.3 KRT13 IGLV11-55 CHERP PIN1P1 CTBP2P3 HSPE1P24 RP11-1396O13.13 FTH1P19 DUX4L11 DUX4L14 TRIM29 IER5L AKT1S1 LCE1F POM121L12 CXCL1P1 CIMIP4 NRARP ZNF861P CTA-415G2.2 AC009065.1 FTHL18P EFNA2 RP11-10A14.8
LCE2D AC002314.4 ABTB2 PANX2 AC069157.1 BRD4 CTB-31C7.3 RP11-368P15.1 OMP OR7E96P SLC7A5 AC090955.5 HIGD1AP3 DUX4L1 DUX4L2 DUX4L3 DUX4L5 DUX4L6 CTD-2309H9.4 AC010141.4 RP11-461O14.3 GET4 SMC4P1 SCAF1 NDUFB10P2
NR2F6 RP11-213L8.1 OR6C72P HOXA3 DIS3L2P1 DAGLB RP3-347M6.3 MORF4L1P6 TPRN LA16C-4G1.4 RP11-476J6.1 RP11-370P15.1 DDA1 KB-1410C5.4 OR7E4P RP11-232D9.2 AC000362.1 TRAPPC2P5 RP1-90J20.14 RP11-72M10.2 ZNF598 MEX3D AC103563.7 RP4-680D5.4 SMCO4P1
PLCD3 OOSP1P1 KRT19P4 CYP4F36P BRAT1 RP11-535I24.2 RP11-16F15.4 LL22NC03-102D1.16 RP11-510N19.3 LCE2B RP11-17E15.1 RP11-380N8.6 SOX15 RP1-273P12.1 CTD-2533K21.1 PLXNB2 RP11-248E9.4 RP13-146A14.1 RP11-539E17.3 DEFA10P RP11-216P16.4 CTC-339O9.2 RP1-85D24.1 CTD-2323K18.3 RHBDL1
RAVER1 RP11-232D9.1 RP11-225B17.1 AC005559.3 AP000445.1 RPL23AP27 SEMA3F GS1-541M1.2 MAGEA2B HMGA1P5 CYP3A51P RP11-52B19.8 AC117490.2 OR6C73P NCOR2 RP11-552E4.4 AC004911.2 RP11-817O13.1 MAP1S RP11-404J24.1 KRTAP9-11P IGLJ4 RP11-432M8.7 CYCSP8 ARMC5
CST12P AC010740.1 RP5-891H21.1 IGLVIV-53 RP11-56P9.4 CTTN AC079907.1 MAL HES1 CAPN15 SACK1H CTA-21C21.1 RP11-450H5.4 RP11-332E4.1 AC005042.1 AC006499.9 AC008622.1 AC008641.1 AC011380.1 AC012363.1 AC015818.6 AC016734.1 AC018902.1 AC022210.1 AC026449.1
AC055866.1 AC063956.1 AC063956.2 AC069499.1 AC073130.2 AC104581.1 AC105009.1 AL049872.1 AL135842.1 AL138751.1 AL158839.1 AL356135.1 AP001888.1 CH17-184J24.2 CH17-184J24.3 CH17-184J24.4 CH17-220P3.1 CH17-220P3.2 CH17-220P3.3 CR759815.1 CR847794.1 GU182354.3 GU182354.5 GU182358.3 IGHD1-1
IGHD1-14 IGHD1-20 IGHD1-26 IGHD1-7 IGHD1OR15-1A IGHD1OR15-1B IGHD2-21 IGHD4-11 IGHD4-17 IGHD4-23 IGHD4-4 IGHD4OR15-4A IGHD4OR15-4B IGHD5-12 IGHD5-18 IGHD5-24 IGHD5-5 IGHD5OR15-5A IGHD5OR15-5B IGHD6-13 IGHD6-19 IGHD6-25 IGHD6-6 IGHD7-27 IGHVIII-22-2
NMTRS-TGA3-1 RP1-66C13.2 RP11-1437A8.2 RP11-145M9.2 RP11-147B8.3 RP11-157B13.10 RP11-23E10.5 RP11-324E6.8 RP11-453N3.7 RP11-467N20.8 RP11-468N14.8 RP6-166C19.17 RP6-166C19.18 RP6-166C19.20 RP6-166C19.23 TRBD1 TRDD1 TRDD2 TRDD3 TRIM60P10Y WI2-1043J20.1 CH17-184J24.5 USP9YP24 RP11-441G8.1 IGHD2OR15-2A

Transcription factor: BHLHA9 (basic helix-loop-helix family member a9)
